ASH3
Homo sapiens, Harmonizome dataset DepMap CRISPR Gene Dependency

Anaplastic Thyroid Cancer cell line (Cancer Dependency Map)

Link: https://depmap.org/portal/cell_line/ACH-001443
Set type: cell line
Association: gene-cell line associations by sensitivity of cell line to gene knockdown
Measurement: relative cell proliferation

Genes (252):
SLC39A6, YTHDF1, CEMIP2, INO80C, DLX4, ZNF138, PHLDB2, CALB2, LATS2, SNRPN, RABL3, SLC16A8, CHD6, PURB, EPB41L2, IGSF22, UBQLN3, NUSAP1, ATP7A, MRGPRX2, PRR23B, SOST, INHA, ACSF3, SLF1,
STK38, SET, NTN3, CDKN1A, BIN2, CBX7, MAN1C1, SLC22A9, LYRM9, CAMP, MIDEAS, P2RX1, CLXN, CDON, TMEM47, FCRLA, ZSCAN30, SERPINE3, CHMP1B, LHFPL1, GGA3, ARL2BP, CDSN, IQCF5, TRIM40,
GMEB2, ZW10, IL17D, POU3F1, TTPA, C15orf62, SKOR1, PLPPR4, HLF, DUSP6, OR52K2, TRIP12, OR5H2, SUN2, RBM27, SLC17A8, NPNT, IL1RN, IQCB1, VPS4B, ARFGAP1, PRDX1, ADHFE1, UBP1, PCMTD1,
HDAC6, PLAC8, VIT, BZW2, ACTR5, MGAT5B, TXNDC9, PRR22, CEP152, LRRC46, WDFY3, CFAP107, UBOX5, IBSP, ACVR1B, SPOCK1, CCL16, NUP188, APEH, OR6S1, TMPRSS12, BPIFA1, DCAKD, KLK12, INVS,
GOLT1B, RND2, LRRC7, ACTR1B, NCOA2, GGA1, GTSE1, RNF2, COL9A1, HHIPL1, HMOX1, MON2, NRAS, FOXRED2, IL17F, ASPM, CABLES1, OR5AC2, TAL2, SPRY4, TMEM86B, SLC25A52, SFTPA2, CKAP2, FLOT2,
HNRNPA3, TSC1, TMEM181, LIPJ, ZNF18, MFNG, PLTP, FUT2, SP6, TMEM127, ZNF561, NGFR, MMP15, AKT1S1, INTS13, F3, COP1, TTC31, HSD11B2, ARL8B, PAGR1, TMEM52B, PTH, BBC3, MAPRE1,
FIGLA, DEDD2, PSD2, ASPDH, SLC36A2, GALP, KRT15, PTGIR, GALNT13, MYOM3, LRRC59, CFAP206, SULT1C4, FZR1, FMNL3, ZBTB7A, BCAT2, HNRNPUL2, ADH1A, HIGD1B, GPBP1L1, TROAP, TRMT6, SOX15, SNX1,
SACK1B, NLRP8, IL12RB2, NEK6, SERPINA12, RBM18, MCEMP1, BCL2L11, ZBTB25, MYL9, C1QTNF9B, TBC1D7, CBY1, IMPDH1, CD93, GSTCD, SUSD4, LEP, OR4S1, RGL4, RTKN, PHC2, NKIRAS2, PTPRR, SCUBE1,
KRT76, IWS1, C1orf94, PODXL, BCAN, ANKAR, FAM167A, SPOCD1, NPEPL1, UBB, GPD1, CACNB4, KRTAP19-5, CDK5RAP3, SLC10A3, CD209, KCNJ4, KDM1A, HECTD2, NFKBIA, NSRP1, ZNF12, ZFYVE19, SLC35A3, ANP32D,
FRY, SLC39A10, UBE3D, TET3, ADAM33, PINX1, CD86, TMUB2, OR4X1, GDPD3, LGMN, GOLGA1, SPCS1, NPEPPS, PRPF40B, RPL10L, ENAM, LRRC71, EPB41, FBLN1, PTOV1, CPXCR1, GPR176, UBE2D1, DEFB112,
TGOLN2, C19orf25
